# tuberculosis

Organism: Mus musculus
Source: Alliance of Genome Resources disease annotations
Evidence codes: IEA electronic annotation

A primary bacterial infectious disease that is located in lungs, located in lymph nodes, located in pericardium, located in brain, located in pleura or located in gastrointestinal tract, has material basis in Mycobacterium tuberculosis, which is transmitted by droplets released into the air when an infected person coughs or sneezes.

Associated genes (77):
- Bpi (bactericidal permeablility increasing protein): marker via orthology, IEA based on BPI (Hsa)
- Btnl2 (butyrophilin-like 2): implicated via orthology, IEA based on BTNL2 (Hsa)
- Ccl1 (C-C motif chemokine ligand 1): implicated via orthology, IEA based on CCL1 (Hsa)
- Cd14 (CD14 antigen): marker via orthology, IEA based on CD14 (Hsa)
- Cd209a (CD209a antigen): implicated via orthology, IEA based on CD209 (Hsa)
- Cd209b (CD209b antigen): implicated via orthology, IEA based on CD209 (Hsa)
- Cd209c (CD209c antigen): implicated via orthology, IEA based on CD209 (Hsa)
- Cd209d (CD209d antigen): implicated via orthology, IEA based on CD209 (Hsa)
- Cd209e (CD209e antigen): implicated via orthology, IEA based on CD209 (Hsa)
- Cd274 (CD274 antigen): marker via orthology, IEA based on CD274 (Hsa)
- Chit1 (chitinase 1): implicated via orthology, IEA based on CHIT1 (Hsa)
- Cish (cytokine inducible SH2-containing protein): implicated via orthology, IEA based on CISH (Hsa)
- Cxcl9 (C-X-C motif chemokine ligand 9): marker via orthology, IEA based on CXCL9 (Hsa)
- Cyp2b10 (cytochrome P450, family 2, subfamily b, polypeptide 10): implicated via orthology, IEA based on CYP2B6 (Hsa)
- Cyp2b13 (cytochrome P450, family 2, subfamily b, polypeptide 13): implicated via orthology, IEA based on CYP2B6 (Hsa)
- Cyp2b19 (cytochrome P450, family 2, subfamily b, polypeptide 19): implicated via orthology, IEA based on CYP2B6 (Hsa)
- Cyp2b23 (cytochrome P450, family 2, subfamily b, polypeptide 23): implicated via orthology, IEA based on CYP2B6 (Hsa)
- Cyp2b9 (cytochrome P450, family 2, subfamily b, polypeptide 9): implicated via orthology, IEA based on CYP2B6 (Hsa)
- Cyp2c29 (cytochrome P450, family 2, subfamily c, polypeptide 29): implicated via orthology, IEA based on CYP2C19 (Hsa)
- Cyp2c37 (cytochrome P450, family 2. subfamily c, polypeptide 37): implicated via orthology, IEA based on CYP2C19 (Hsa)
- Cyp2c38 (cytochrome P450, family 2, subfamily c, polypeptide 38): implicated via orthology, IEA based on CYP2C19 (Hsa)
- Cyp2c39 (cytochrome P450, family 2, subfamily c, polypeptide 39): implicated via orthology, IEA based on CYP2C19 (Hsa)
- Cyp2c50 (cytochrome P450, family 2, subfamily c, polypeptide 50): implicated via orthology, IEA based on CYP2C19 (Hsa)
- Ereg (epiregulin): implicated via orthology, IEA based on EREG (Hsa)
- Gc (vitamin D binding protein): marker via orthology, IEA based on GC (Hsa)
- H2-Ab1 (histocompatibility 2, class II antigen A, beta 1): implicated via orthology, IEA based on HLA-DQB1 (Hsa)
- H2-D1 (histocompatibility 2, D region locus 1): implicated via orthology, IEA based on HLA-A (Hsa), HLA-B (Hsa)
- H2-Eb1 (histocompatibility 2, class II antigen E beta): implicated via orthology, IEA based on HLA-DRB1 (Hsa)
- H2-Eb2 (histocompatibility 2, class II antigen E beta2): implicated via orthology, IEA based on HLA-DRB1 (Hsa)
- H2-K1 (histocompatibility 2, K1, K region): implicated via orthology, IEA based on HLA-A (Hsa), HLA-B (Hsa)
- H2-L (histocompatibility 2, D region locus L): implicated via orthology, IEA based on HLA-A (Hsa), HLA-B (Hsa)
- H2-M10.1 (histocompatibility 2, M region locus 10.1): implicated via orthology, IEA based on HLA-B (Hsa)
- H2-M10.2 (histocompatibility 2, M region locus 10.2): implicated via orthology, IEA based on HLA-B (Hsa)
- H2-M10.4 (histocompatibility 2, M region locus 10.4): implicated via orthology, IEA based on HLA-B (Hsa)
- H2-M2 (histocompatibility 2, M region locus 2): implicated via orthology, IEA based on HLA-B (Hsa)
- H2-M3 (histocompatibility 2, M region locus 3): implicated via orthology, IEA based on HLA-B (Hsa)
- H2-Q1 (histocompatibility 2, Q region locus 1): implicated via orthology, IEA based on HLA-A (Hsa), HLA-B (Hsa)
- H2-Q10 (histocompatibility 2, Q region locus 10): implicated via orthology, IEA based on HLA-A (Hsa), HLA-B (Hsa)
- H2-Q2 (histocompatibility 2, Q region locus 2): implicated via orthology, IEA based on HLA-A (Hsa), HLA-B (Hsa)
- H2-Q4 (histocompatibility 2, Q region locus 4): implicated via orthology, IEA based on HLA-A (Hsa), HLA-B (Hsa)
- H2-Q6 (histocompatibility 2, Q region locus 6): implicated via orthology, IEA based on HLA-A (Hsa), HLA-B (Hsa)
- H2-Q7 (histocompatibility 2, Q region locus 7): implicated via orthology, IEA based on HLA-A (Hsa), HLA-B (Hsa)
- H2-Q8 (histocompatibility 2, Q region locus 8): implicated via orthology, IEA based on HLA-A (Hsa), HLA-B (Hsa)
- H2-T23 (histocompatibility 2, T region locus 23): implicated via orthology, IEA based on HLA-A (Hsa), HLA-B (Hsa)
- Ifng (interferon gamma): implicated via orthology, IEA based on IFNG (Hsa)
- Ifngr1 (interferon gamma receptor 1): implicated via orthology, IEA based on IFNGR1 (Hsa)
- Igtp (interferon gamma induced GTPase): implicated via orthology, IEA based on IRGM (Hsa)
- Il12rb1 (interleukin 12 receptor, beta 1): implicated via orthology, IEA based on IL12RB1 (Hsa)
- Il1b (interleukin 1 beta): implicated via orthology, IEA based on IL1B (Hsa)
- Il22 (interleukin 22): marker via orthology, IEA based on IL22 (Hsa)
- Il22b (interleukin 22B): marker via orthology, IEA based on IL22 (Hsa)
- Il27 (interleukin 27): marker via orthology, IEA based on IL27 (Hsa)
- Il33 (interleukin 33): marker via orthology, IEA based on IL33 (Hsa)
- Irak3 (interleukin-1 receptor-associated kinase 3): marker via orthology, IEA based on IRAK3 (Hsa)
- Irgm1 (immunity-related GTPase family M member 1): implicated via orthology, IEA based on IRGM (Hsa)
- Irgm2 (immunity-related GTPase family M member 2): implicated via orthology, IEA based on IRGM (Hsa)
- Kir3dl1 (killer cell immunoglobulin-like receptor, three domains, long cytoplasmic tail, 1): implicated via orthology, IEA based on KIR3DL1 (Hsa), KIR3DS1 (Hsa)
- Kir3dl2 (killer cell immunoglobulin-like receptor, three domains, long cytoplasmic tail, 2): implicated via orthology, IEA based on KIR3DL1 (Hsa), KIR3DS1 (Hsa)
- Klrk1 (killer cell lectin-like receptor subfamily K, member 1): marker via orthology, IEA based on KLRK1 (Hsa)
- Lbp (lipopolysaccharide binding protein): marker via orthology, IEA based on LBP (Hsa)
- Nfe2l2 (nuclear factor, erythroid derived 2, like 2): implicated via orthology, IEA based on NFE2L2 (Hsa)
- Nrg1 (neuregulin 1): implicated via orthology, IEA based on NRG1 (Hsa)
- Pdcd1 (programmed cell death 1): marker via orthology, IEA based on PDCD1 (Hsa)
- Rora (RAR-related orphan receptor alpha): marker via orthology, IEA based on RORA (Hsa)
- Rorc (RAR-related orphan receptor gamma): marker via orthology, IEA based on RORC (Hsa)
- Slc11a1 (solute carrier family 11 (proton-coupled divalent metal ion transporters), member 1): implicated via orthology, IEA based on SLC11A1 (Hsa)
- Sp110 (Sp110 nuclear body protein): implicated via orthology, IEA based on SP110 (Hsa)
- Spp1 (secreted phosphoprotein 1): implicated via orthology, IEA based on SPP1 (Hsa)
- Stat1 (signal transducer and activator of transcription 1): implicated via orthology, IEA based on STAT1 (Hsa)
- Tirap (toll-interleukin 1 receptor (TIR) domain-containing adaptor protein): implicated via orthology, IEA based on TIRAP (Hsa)
- Tlr1 (toll-like receptor 1): implicated via orthology, IEA based on TLR1 (Hsa)
- Tlr2 (toll-like receptor 2): implicated via orthology, IEA based on TLR2 (Hsa)
- Tlr4 (toll-like receptor 4): implicated via orthology, IEA based on TLR4 (Hsa)
- Tlr6 (toll-like receptor 6): implicated via orthology, IEA based on TLR6 (Hsa)
- Tnf (tumor necrosis factor): marker via orthology, IEA based on TNF (Hsa)
- Tnfrsf1b (tumor necrosis factor receptor superfamily, member 1b): implicated via orthology, IEA based on TNFRSF1B (Hsa)
- Vdr (vitamin D (1,25-dihydroxyvitamin D3) receptor): implicated via orthology, IEA based on VDR (Hsa)

Further genes annotated to more specific terms (77):
Abcb1a Abcb1b Ada Adipoq Akt1 Alox5 Atf3 C3 Ccl12 Ccl2 Ccl22 Ccl5 Ccr2 Ccr5 Cd163 Cd1d1 Cd1d2 Cd36 Cd40lg Cd86 Crp Cxcl10 Cyba Cyp27b1 Ddit3
Dusp14 Egfr Fcgr1 Foxp3 Gbe1 Gbp5 Gstm1 Gstm2 Gstm3 Gstm6 Gstt1 Gzma Havcr2 Ido1 Ifngr2 Il10 Il13 Il15 Il17a Il17f Il18 Il1rn Il23r Il4ra Il6
Il6ra Irak1 Itih4 Jun Lta Marco Mbl2 Mif Mir30a Mmp9 Nat1 Nat2 Nat3 Nfkbia Nod2 Nos2 Pdcd1lg2 Plaur Ptgdr2 Ptpn22 Sftpa1 Tap1 Tap2 Tlr8 Tlr9
Tnc Trem1

Identifier: DOID:399
Synonyms: Bcg infection, tuberculoid, antibiotic-responsive; Koch's disease; Koch disease; Kochs Disease; mycobacterium tuberculosis; tuberculoses
Parent terms: is a primary bacterial infectious disease; is a Mycobacterium Infections; is a Disease Susceptibility
Child terms with annotated genes: extrapulmonary tuberculosis (19); infantile onset multisystem autoimmune disease 4 (1); ocular tuberculosis (1); pulmonary tuberculosis (100); multidrug-resistant tuberculosis (4)
